Positive Regulation of Vascular Associated Smooth Muscle Cell Proliferation (GO:1904707)
Homo sapiens, Enrichr library GO Biological Process 2026

Set type: genes annotated to a Gene Ontology biological process
Resource: http://www.geneontology.org/

Genes (23):
- DNMT1 (DNA methyltransferase 1)
- RGCC (regulator of cell cycle)
- XBP1 (X-box binding protein 1)
- NR4A3 (nuclear receptor subfamily 4 group A member 3)
- P2RY6 (pyrimidinergic receptor P2Y6)
- FGF9 (fibroblast growth factor 9)
- IGFBP5 (insulin like growth factor binding protein 5)
- ERN1 (endoplasmic reticulum to nucleus signaling 1)
- PDGFB (platelet derived growth factor subunit B)
- MFN2 (mitofusin 2)
- BMPR1A (bone morphogenetic protein receptor type 1A)
- LDLRAP1 (low density lipoprotein receptor adaptor protein 1)
- JUN (Jun proto-oncogene, AP-1 transcription factor subunit)
- IL10 (interleukin 10)
- ADAMTS1 (ADAM metallopeptidase with thrombospondin type 1 motif 1)
- MEF2D (myocyte enhancer factor 2D)
- MMP2 (matrix metallopeptidase 2)
- MMP9 (matrix metallopeptidase 9)
- FGF2 (fibroblast growth factor 2)
- FOXJ2 (forkhead box J2)
- IGF1 (insulin like growth factor 1)
- HTR1B (5-hydroxytryptamine receptor 1B)
- GJA1 (gap junction protein alpha 1)
